Gene set: regulation of DNA biosynthetic process (GO:2000278)
Species: Drosophila melanogaster
Database: FlyEnrichr library GO Biological Process GeneRIF
Set type: genes linked to the term through PubMed papers that mention both

Genes (11):
aop Apc2 brat chinmo Chro CTCF ey larp Lmx1a pnt tra
